# Telethonin-related  limb-girdle muscular dystrophy R7 ORPHA:34514

Organism: Homo sapiens
Source: Enrichr library Orphanet Augmented 2021
Set type: genes associated with a disease
Resource: http://www.orphadata.org/

Genes (101):
- AC004985
- ACTA1 (actin alpha 1, skeletal muscle)
- ANAPC2 (anaphase promoting complex subunit 2)
- ANKRD23 (ankyrin repeat domain 23)
- ASB10 (ankyrin repeat and SOCS box containing 10)
- ASB12 (ankyrin repeat and SOCS box containing 12)
- ASB16 (ankyrin repeat and SOCS box containing 16)
- ASIC3 (acid sensing ion channel subunit 3)
- ATP2A1 (ATPase sarcoplasmic/endoplasmic reticulum Ca2+ transporting 1)
- ATXN7L2 (ataxin 7 like 2)
- BRICD5 (BRICHOS domain containing 5)
- C10orf71 (chromosome 10 open reading frame 71)
- C19orf47 (chromosome 19 open reading frame 47)
- CALML6 (calmodulin like 6)
- CASQ1 (calsequestrin 1)
- CAV3 (caveolin 3)
- CHRNA10 (cholinergic receptor nicotinic alpha 10 subunit)
- CKM (creatine kinase, M-type)
- COQ10A (coenzyme Q10A)
- CORO6 (coronin 6)
- COX6A2 (cytochrome c oxidase subunit 6A2)
- CPT1B (carnitine palmitoyltransferase 1B)
- CSRP3 (cysteine and glycine rich protein 3)
- DCUN1D2 (defective in cullin neddylation 1 domain containing 2)
- DENND4B (DENN domain containing 4B)
- DHRS7C (dehydrogenase/reductase 7C)
- DMPK (DM1 protein kinase)
- DUSP13B (dual specificity phosphatase 13B)
- DYRK1B (dual specificity tyrosine phosphorylation regulated kinase 1B)
- ENGASE (endo-beta-N-acetylglucosaminidase)
- ENO3 (enolase 3)
- FAM229A (family with sequence similarity 229 member A)
- FITM1 (fat storage inducing transmembrane protein 1)
- FRS3 (fibroblast growth factor receptor substrate 3)
- GLI4 (GLI family zinc finger 4)
- HHATL (hedgehog acyltransferase like)
- ITGB1BP2 (integrin subunit beta 1 binding protein 2)
- KBTBD13 (kelch repeat and BTB domain containing 13)
- KLHL40 (kelch like family member 40)
- LMOD2 (leiomodin 2)
- LRRC14B (leucine rich repeat containing 14B)
- LRRC39 (leucine rich repeat containing 39)
- MAP2K7 (mitogen-activated protein kinase kinase 7)
- MAP3K10 (mitogen-activated protein kinase kinase kinase 10)
- MAP7D1 (MAP7 domain containing 1)
- MIB2 (MIB E3 ubiquitin protein ligase 2)
- MSS51 (MSS51 mitochondrial translational activator)
- MUSTN1 (musculoskeletal, embryonic nuclear protein 1)
- MYADML2 (myeloid associated differentiation marker like 2)
- MYH6 (myosin heavy chain 6)
- MYH7 (myosin heavy chain 7)
- MYL1 (myosin light chain 1)
- MYL2 (myosin light chain 2)
- MYL3 (myosin light chain 3)
- MYOZ2 (myozenin 2)
- NEURL4 (neuralized E3 ubiquitin protein ligase 4)
- NMRK2 (nicotinamide riboside kinase 2)
- NRAP (nebulin related anchoring protein)
- PGAM2 (phosphoglycerate mutase 2)
- PNMT (phenylethanolamine N-methyltransferase)
- POPDC2 (popeye domain cAMP effector 2)
- PPP1R3A (protein phosphatase 1 regulatory subunit 3A)
- PPP1R3F (protein phosphatase 1 regulatory subunit 3F)
- PPP2R3B (protein phosphatase 2 regulatory subunit B''beta)
- PRKACA (protein kinase cAMP-activated catalytic subunit alpha)
- PROB1 (proline rich basic protein 1)
- PRSS42P (serine protease 42, pseudogene)
- PYGM (glycogen phosphorylase, muscle associated)
- RAPSN (receptor associated protein of the synapse)
- RPL7P3 (ribosomal protein L7 pseudogene 3)
- RXRB (retinoid X receptor beta)
- SAP25 (Sin3A associated protein 25)
- SCNN1D (sodium channel epithelial 1 subunit delta)
- SEMA6C (semaphorin 6C)
- SH2B1 (SH2B adaptor protein 1)
- SLN (sarcolipin)
- SMARCD3 (SWI/SNF related BAF chromatin remodeling complex subunit D3)
- SMCO1 (single-pass membrane protein with coiled-coil domains 1)
- SMPX (small muscle protein X-linked)
- SMYD1 (SET and MYND domain containing 1)
- SRL (sarcalumenin)
- SRPK3 (SRSF protein kinase 3)
- STAC3 (SH3 and cysteine rich domain 3)
- SYNPO2L (synaptopodin 2 like)
- TBKBP1 (TBK1 binding protein 1)
- TCAP (titin-cap)
- TMEM143 (transmembrane protein 143)
- TMOD4 (tropomodulin 4)
- TNK2 (tyrosine kinase non receptor 2)
- TNNC1 (troponin C1, slow skeletal and cardiac type)
- TNNT3 (troponin T3, fast skeletal type)
- TRIM54 (tripartite motif containing 54)
- UCN (urocortin)
- UCP3 (uncoupling protein 3)
- UNC45B (unc-45 myosin chaperone B)
- USF2 (upstream transcription factor 2, c-fos interacting)
- XIRP1 (xin actin binding repeat containing 1)
- ZFTRAF1 (zinc finger TRAF-type and ring finger containing 1)
- ZNF316 (zinc finger protein 316)
- ZNF784 (zinc finger protein 784)
- ZNF865 (zinc finger protein 865)
